# slow muscle cell

Organism: Danio rerio
Source: FishEnrichr library Phenotype GeneRIF Predicted zscore
Set type: genes predicted for the term from their co-expression with genes already linked to it

Genes (79):
- cat (catalase)
- optn (optineurin)
- rpl22l1 (ribosomal protein L22-like 1)
- met (MET proto-oncogene, receptor tyrosine kinase)
- angptl2b (angiopoietin like 2b)
- anxa4 (annexin A4)
- eepd1 (endonuclease/exonuclease/phosphatase family domain containing 1)
- mmp15b (matrix metallopeptidase 15b)
- sdc2 (syndecan 2)
- gatm (glycine amidinotransferase (L-arginine:glycine amidinotransferase))
- hmcn2 (hemicentin 2)
- st3gal7 (ST3 beta-galactoside alpha-2,3-sialyltransferase 7)
- dio1 (iodothyronine deiodinase 1)
- ak2 (adenylate kinase 2)
- fabp2 (fatty acid binding protein 2, intestinal)
- ptgs2a (prostaglandin-endoperoxide synthase 2a)
- plin6 (perilipin 6)
- opn5 (opsin 5)
- pllp (plasmolipin)
- kremen1 (kringle containing transmembrane protein 1)
- iars1 (isoleucyl-tRNA synthetase 1)
- sst6.1 (somatostatin family member 6.1)
- lamb1a (laminin subunit beta 1a)
- pdgfra (platelet-derived growth factor receptor, alpha polypeptide)
- igf1 (insulin like growth factor 1)
- enc3 (ectodermal-neural cortex 3)
- col4a6 (collagen, type IV, alpha 6)
- foxa2 (forkhead box A2)
- rpl5a (ribosomal protein L5a)
- aldh8a1 (aldehyde dehydrogenase 8 family, member A1)
- rdh1 (retinol dehydrogenase 1)
- rbp4 (retinol binding protein 4, plasma)
- cdo1 (cysteine dioxygenase, type I)
- ephb4b (eph receptor B4b)
- col18a1a (collagen type XVIII alpha 1 chain a)
- leg1.2 (liver-enriched gene 1, tandem duplicate 2)
- slc2a2 (solute carrier family 2 member 2)
- gli2a (GLI family zinc finger 2a)
- hamp (hepcidin antimicrobial peptide)
- fabp1b.1 (fatty acid binding protein 1b, tandem duplicate 1)
- hsd17b4 (hydroxysteroid 17-beta dehydrogenase 4)
- agt (angiotensinogen)
- dio2 (iodothyronine deiodinase 2)
- slco1d1 (solute carrier organic anion transporter family, member 1D1)
- angptl6 (angiopoietin like 6)
- net1 (neuroepithelial cell transforming 1)
- otpa (orthopedia homeobox a)
- nme2b.1 (NME/NM23 nucleoside diphosphate kinase 2b, tandem duplicate 1)
- f10 (coagulation factor X)
- ihha (Indian hedgehog signaling molecule a)
- cldn15lb (claudin 15-like b)
- myo1b (myosin IB)
- dhrs9 (dehydrogenase/reductase 9)
- cct2 (chaperonin containing TCP1, subunit 2 (beta))
- csad (cysteine sulfinic acid decarboxylase)
- aplnra (apelin receptor a)
- fgf19 (fibroblast growth factor 19)
- cyp3a65 (cytochrome P450, family 3, subfamily A, polypeptide 65)
- rpl36 (ribosomal protein L36)
- bmp2a (bone morphogenetic protein 2a)
- gli2b (GLI family zinc finger 2b)
- leg1.1 (liver-enriched gene 1, tandem duplicate 1)
- sec31a (SEC31 homolog A, COPII coat complex component)
- sod1 (superoxide dismutase 1, soluble)
- shbg (sex hormone-binding globulin)
- mvp (major vault protein)
- ttpa (tocopherol (alpha) transfer protein)
- tm4sf4 (transmembrane 4 L six family member 4)
- apoc1 (apolipoprotein C1)
- plod1a (procollagen-lysine, 2-oxoglutarate 5-dioxygenase 1a)
- hes1 (hes family bHLH transcription factor 1)
- paics (phosphoribosylaminoimidazole carboxylase, phosphoribosylaminoimidazole succinocarboxamide synthetase)
- cdon (cell adhesion associated, oncogene regulated)
- rpl22 (ribosomal protein L22)
- gamt (guanidinoacetate N-methyltransferase)
- krt8 (keratin 8)
- tm4sf5 (transmembrane 4 L six family member 5)
- yap1 (Yes1 associated transcriptional regulator)
- klf6a (KLF transcription factor 6a)
